chylomicron
Macaca mulatta, Gene Ontology annotations

A large lipoprotein particle (diameter 75-1200 nm) composed of a central core of triglycerides and cholesterol surrounded by a protein-phospholipid coating. The proteins include one molecule of apolipoprotein B-48 and may include a variety of apolipoproteins, including APOAs, APOCs and APOE. Chylomicrons are found in blood or lymph and carry lipids from the intestines into other body tissues.

Identifier: GO:0042627
Parent terms: is a plasma lipoprotein particle
Child terms with annotated genes: mature chylomicron (1); chylomicron remnant (1)
Aspect: cellular component
Evidence codes: IBA biological aspect of ancestor; IEA electronic annotation

Genes annotated directly (9):
- APOA5 (apolipoprotein A5): part of, IBA; IEA
- APOB (apolipoprotein B): part of, IEA
- APOA4 (apolipoprotein A4): part of, IBA; IEA
- APOA2 (apolipoprotein A2): part of, IEA
- A0A5F8AAQ7: part of, IBA
- APOA1 (apolipoprotein A1): part of, IBA
- APOC2 (apolipoprotein C2): part of, IEA; IBA
- APOH (apolipoprotein H): part of, IEA
- APOE (apolipoprotein E): part of, IBA; IEA
